interkinetic nuclear migration
Danio rerio, ZFIN single-gene phenotypes, by affected structure or process

The movement of the nucleus of the ventricular zone cell between the apical and the basal zone surfaces. Mitosis occurs when the nucleus is near the apical surface, that is, the lumen of the ventricle.

Identifier: GO:0022027
Parent terms: is a nuclear migration; part of cell proliferation in forebrain
Aspect: biological process

Genes whose perturbation gives this phenotype (1):
- cetn4 (centrin 4): (disrupted) WT + MO1-cetn4 ZDB-PUB-090928-4
